Set: Constitutive Signaling by Ligand-Responsive EGFR Cancer Variants
Species: Homo sapiens
Database: Harmonizome dataset Reactome Pathways 2024
Link: https://reactome.org/PathwayBrowser/#/R-HSA-1236382
Set type: pathway
Association: protein-pathway associations from curated pathways
Measurement: association by literature curation

Genes (19):
UBC, EGFR, GRB2, PLCG1, UBB, CDC37, CBL, PIK3CA, NRAS, UBA52, SHC1, HSP90AA1, PIK3R1, HRAS, KRAS, EGF, RPS27A, GAB1, SOS1
